hsa-miR-7151-3p
Homo sapiens, DIANA-TarBase v9

Targets supported by HITS-CLIP (75):
- ALDOA (aldolase, fructose-bisphosphate A)
- APOLD1 (apolipoprotein L domain containing 1)
- ARF3 (ARF GTPase 3)
- BCKDHB (branched chain keto acid dehydrogenase E1 subunit beta)
- BRD4 (bromodomain containing 4)
- CAMKK2 (calcium/calmodulin dependent protein kinase kinase 2)
- CD48 (CD48 molecule)
- CD59 (CD59 molecule (CD59 blood group))
- CHID1 (chitinase domain containing 1)
- CHTOP (chromatin target of PRMT1)
- CNOT1 (CCR4-NOT transcription complex subunit 1)
- COX7A2 (cytochrome c oxidase subunit 7A2)
- CS (citrate synthase)
- DDX47 (DEAD-box helicase 47)
- DDX6 (DEAD-box helicase 6)
- DIP2B (DIP2 acetate--CoA ligase B (putative))
- DSG2 (desmoglein 2)
- EIF2AK1 (eukaryotic translation initiation factor 2 alpha kinase 1)
- ENSG00000124593
- ENSG00000284969
- FBN1 (fibrillin 1)
- GARS1 (glycyl-tRNA synthetase 1)
- GFPT1 (glutamine--fructose-6-phosphate transaminase 1)
- GLG1 (golgi glycoprotein 1)
- GPRIN3 (GPRIN family member 3)
- GTF2A1 (general transcription factor IIA subunit 1)
- HAT1 (histone acetyltransferase 1)
- HIP1 (huntingtin interacting protein 1)
- HLTF (helicase like transcription factor)
- HSP90AA1 (heat shock protein 90 alpha family class A member 1)
- INTS8 (integrator complex subunit 8)
- LGMN (legumain)
- LOC112694756 (uncharaterized LOC112694756)
- MARF1 (meiosis regulator and mRNA stability factor 1)
- MRFAP1 (Morf4 family associated protein 1)
- NACC1 (nucleus accumbens associated 1)
- NCOA3 (nuclear receptor coactivator 3)
- NECAP1 (NECAP endocytosis associated 1)
- NISCH (nischarin)
- NSMCE2 (NSE2 SUMO ligase component of SMC5/6 complex)
- ODC1 (ornithine decarboxylase 1)
- OSER1 (oxidative stress responsive serine rich 1)
- PFKFB4 (6-phosphofructo-2-kinase/fructose-2,6-biphosphatase 4)
- PHGDH (phosphoglycerate dehydrogenase)
- PIK3R3 (phosphoinositide-3-kinase regulatory subunit 3)
- PIKFYVE (phosphoinositide kinase, FYVE-type zinc finger containing)
- POLR3A (RNA polymerase III subunit A)
- PPP4R2 (protein phosphatase 4 regulatory subunit 2)
- RAC1 (Rac family small GTPase 1)
- RAD21 (RAD21 cohesin complex component)
- RIOX2 (ribosomal oxygenase 2)
- RPL19 (ribosomal protein L19)
- RRM1 (ribonucleotide reductase catalytic subunit M1)
- RWDD2B (RWD domain containing 2B)
- SAR1A (secretion associated Ras related GTPase 1A)
- SEC24C (SEC24 homolog C, COPII component)
- SERF2 (small EDRK-rich factor 2)
- SETD5 (SET domain containing 5)
- SNX17 (sorting nexin 17)
- SNX25 (sorting nexin 25)
- SRPRA (SRP receptor subunit alpha)
- SSBP3 (single stranded DNA binding protein 3)
- STARD4 (StAR related lipid transfer domain containing 4)
- SUB1 (SUB1 regulator of transcription)
- TAGLN2 (transgelin 2)
- TAX1BP1 (Tax1 binding protein 1)
- TLK1 (tousled like kinase 1)
- TMEM64 (transmembrane protein 64)
- TNRC6C (trinucleotide repeat containing adaptor 6C)
- TOMM6 (translocase of outer mitochondrial membrane 6)
- TRIB1 (tribbles pseudokinase 1)
- UBE2L3 (ubiquitin conjugating enzyme E2 L3)
- UBN2 (ubinuclein 2)
- VDAC3 (voltage dependent anion channel 3)
- ZNF644 (zinc finger protein 644)
